OMIM Gene-Disease Associations
Organism: Homo sapiens
Source: Harmonizome
Disease- or phenotype-causing gene mutations for heritable human diseases or phenotypes curated from biomedical publications

IRF8 (immunodeficiency 32a, mycobacteriosis, autosomal dominant)
DSG4 (hypotrichosis 6)
MEFV (familial mediterranean fever, ad)
ADA2 (?sneddon syndrome)
DUSP6 (hypogonadotropic hypogonadism 19 with or without anosmia)
LARGE1 (muscular dystrophy-dystroglycanopathy (congenital with brain and eye anomalies), type a, 6)
VAMAS6 ({vitiligo-associated multiple autoimmune disease susceptiblity 6})
VPS37A (spastic paraplegia 53, autosomal recessive)
PDB4, SQSTM1, TNFRSF11A (paget disease of bone; A bone formation disease that has_material_basis_in hyperactive osteoclast which results_in abnormal osteoblast bone formation located_in skull, located_in pelvis, located_in vertebral column, located_in set of limbs. (Human Disease Ontology, DOID_5408))
STUT4 (stuttering, familial persistent, 4)
PPM1K (maple syrup urine disease, mild variant)
COX15 (cardioencephalomyopathy, fatal infantile, due to cytochrome c oxidase deficiency 2)
AIPL1 (cone-rod dystrophy; A retinal degeneration that is an inherited progressive disease that causes deterioration of the cone and rod photoreceptor cells and often results in blindness. (Human Disease Ontology, DOID_0050572))
CFTR ({bronchiectasis with or without elevated sweat chloride 1, modifier of})
CACNA2D4 (retinal cone dystrophy 4)
APOE (lipoprotein glomerulopathy)
PLTP ([high density lipoprotein cholesterol level qtl 9])
DHFR (megaloblastic anemia due to dihydrofolate reductase deficiency)
CELIAC6 ({autoimmune disease, susceptibility to, 5})
MHW2 ({mental health wellness-2})
SIAE ({autoimmune disease, susceptibility to, 6})
CSF3R (?neutrophilia, hereditary)
RPS24 (diamond-blackfan anemia 3)
METTL23 (mental retardation, autosomal recessive 44)
NEB (nemaline myopathy 2, autosomal recessive)
COL9A3 (epiphyseal dysplasia, multiple, 3)
ALG11 (congenital disorder of glycosylation, type ip)
SCN9A (insensitivity to pain, congenital)
CSNK1D (advanced sleep-phase syndrome, familial, 2)
BCR (leukemia, chronic myeloid)
